embryonic camera-type eye development (GO:0031076)
Danio rerio, FishEnrichr library GO Biological Process 2018

Set type: genes annotated to a Gene Ontology biological process

Genes (21):
- znf503 (zinc finger protein 503)
- pitx2 (paired-like homeodomain 2)
- irx1a (iroquois homeobox 1a)
- fgf8a (fibroblast growth factor 8a)
- mib1 (MIB E3 ubiquitin protein ligase 1)
- smarca4a (SWI/SNF related BAF chromatin remodeling complex subunit ATPase 4a)
- igf1ra (insulin like growth factor 1a receptor)
- smo (smoothened, frizzled class receptor)
- rax (retina and anterior neural fold homeobox)
- lum (lumican)
- gdf6a (growth differentiation factor 6a)
- pax2a (paired box 2a)
- nes (nestin)
- shha (sonic hedgehog signaling molecule a)
- igf1rb (insulin like growth factor 1b receptor)
- tcf7l1a (transcription factor 7 like 1a)
- six7 (SIX homeobox 7)
- lmo4a (LIM domain only 4a)
- znf703 (zinc finger protein 703)
- bicdl1 (BICD family like cargo adaptor 1)
- six3b (SIX homeobox 3b)
